CCDC92 (Homo sapiens): relations recorded in curated interaction databases

CCDC92 interacts with ADRM1 (IntAct/BioGRID) [PMID 26186194, 28514442, 33961781]; BFSP1 (BioGRID) [PMID 33961781]; CEP164 (IntAct/BioGRID) [PMID 22863007]; CEP76 (IntAct/BioGRID) [PMID 25416956]; CHGB (IntAct/BioGRID/HPRD) [PMID 16169070]; COG6 (IntAct/BioGRID) [PMID 27107012]; DES (BioGRID) [PMID 33961781]; DISC1 (IntAct/BioGRID) [PMID 32296183]; ELAVL1 (BioGRID) [PMID 19322201]; FHL2 (IntAct/BioGRID) [PMID 25416956, 31515488, 32296183]; FXR1 (IntAct/BioGRID) [PMID 21653829]; FXR2 (IntAct/BioGRID) [PMID 21653829]; GOLGA2 (IntAct/BioGRID) [PMID 27107012]; H3C1 (IntAct) [PMID 27107014]; H3C10 (IntAct) [PMID 27107014]; H3C11 (IntAct) [PMID 27107014]; H3C12 (IntAct) [PMID 27107014]; H3C2 (IntAct) [PMID 27107014]; H3C3 (IntAct) [PMID 27107014]; H3C4 (IntAct) [PMID 27107014]; H3C6 (IntAct) [PMID 27107014]; H3C7 (IntAct) [PMID 27107014]; H3C8 (IntAct) [PMID 27107014]; IPCEF1 (BioGRID) [PMID 33961781]; LURAP1 (BioGRID) [PMID 33961781].
CCDC92 interacts with PAAF1 (BioGRID) [PMID 33961781]; PARL (BioGRID) [PMID 33961781]; PCM1 (IntAct/BioGRID) [PMID 26638075]; PLEKHA5 (IntAct/BioGRID) [PMID 20936779]; PSMC1 (IntAct/BioGRID) [PMID 26186194, 28514442, 33961781]; PSMC2 (IntAct/BioGRID) [PMID 28514442, 33961781]; PSMC3 (IntAct/BioGRID) [PMID 26186194, 28514442, 33961781]; PSMC4 (IntAct/BioGRID) [PMID 26186194, 28514442, 33961781]; PSMC5 (IntAct/BioGRID) [PMID 26186194, 28514442, 33961781]; PSMC6 (IntAct/BioGRID) [PMID 26186194, 28514442, 33961781]; PSMD1 (IntAct/BioGRID) [PMID 28514442, 33961781]; PSMD10 (IntAct/BioGRID) [PMID 26186194, 28514442, 33961781]; PSMD11 (IntAct/BioGRID) [PMID 26186194, 28514442, 33961781]; PSMD12 (IntAct/BioGRID) [PMID 26186194, 28514442, 33961781]; PSMD13 (IntAct/BioGRID) [PMID 26186194, 28514442, 33961781]; PSMD14 (IntAct/BioGRID) [PMID 26186194, 28514442, 33961781]; PSMD2 (IntAct/BioGRID) [PMID 26186194, 28514442, 33961781]; PSMD3 (IntAct/BioGRID) [PMID 26186194, 28514442, 33961781]; PSMD4 (IntAct/BioGRID) [PMID 26186194, 28514442, 33961781]; PSMD5 (BioGRID) [PMID 33961781]; PSMD6 (IntAct/BioGRID) [PMID 26186194, 28514442, 33961781]; PSMD7 (IntAct/BioGRID) [PMID 28514442, 33961781]; PSMD8 (IntAct/BioGRID) [PMID 26186194, 28292943, 28514442, 33961781]; RET (BioGRID) [PMID 26638075]; RGPD5 (BioGRID) [PMID 33961781].
CCDC92 interacts with RGPD6 (BioGRID) [PMID 33961781]; RGPD8 (BioGRID) [PMID 33961781]; SERPINB4 (IntAct/BioGRID) [PMID 26186194, 28514442, 33961781]; TMEM31 (BioGRID) [PMID 33961781]; TNIK (IntAct/BioGRID) [PMID 32707033]; TP53BP2 (IntAct/BioGRID) [PMID 25416956, 31515488]; TRIM27 (IntAct/BioGRID) [PMID 25416956]; TRIML2 (IntAct/BioGRID) [PMID 28514442, 32296183, 33961781]; UBC (BioGRID) [PMID 28190767]; UBE3A (BioGRID) [PMID 33961781]; UCHL5 (IntAct/BioGRID) [PMID 26186194, 28514442, 33961781]; USP14 (BioGRID) [PMID 30425250]; VPS11 (BioGRID) [PMID 33961781]; ZYX (BioGRID) [PMID 34079125].
CCDC92 is in a complex with CEP164 (CORUM) [PMID 22863007].